Organism: Homo sapiens
Source: ChEA3 tissue library, osteoblast
Content: genes co-expressed with the factor in samples of this tissue

Co-expressed genes (300):
POTEF, RGPD1, TNFRSF6B, FAR2P4, MMP23A, FAR2P2, KLF2P1, PCDHA5, PCDHAC2, AC104131.1, FAR2P1, NPY1R, SINHCAFP1, MCRIP2P1, TPSG1, PCDHA14, PCDHA12, PCDHA2, PCDHA3, FIBIN, HMGN2P15, SERPINA3, RGPD2, COL9A2, F2RL2,
TRIL, PCDHB2, B4GALNT4, LAMP3, CACNA1H, SDK1, CYTL1, TSC22D3, RP11-460N11.2, NOL4L, AC010091.1, TLR9, SFRP2, TFAP2B, IGFBP2, PKIB, SFT2D3, INPP5F, CTD-3051L14.13, TSPAN5, TMEM88, EGLN1P1, MED15P8, RASA4CP, STK10,
RP11-366M4.17, SAP18P2, H3C9P, GP1BB, OPN3, KRT8, UNC5CL, PAPLN, GATA3, SNX18P4, RP11-710M11.1, FNBP1L, NF1P8, PCDHA6, DLX1, CYP4F62P, FKBP5, HIF3A, MATN3, RP11-347C12.8, KLF5, RAD51AP2, NKX6-2, FOXB2, KRT18P3,
MSI2, RPS2P7, SLC16A12, PDZD2, PCDHGA3, RCOR2, TCF7L1, OR5B12, RP11-419C19.1, POTEE, PCDHAC1, KCNH8, ST6GAL2, FBLL1, AC073310.4, BNIP3P9, BMS1P9, IKZF2, DSC3, GLT8D2, GLRA4, COL4A5, CTD-2544L4.1, CDC27P2, CLSTN2,
E2F6P4, RPL26P19, RP11-359E7.3, ZNF467, RP11-216L13.17, CDC42EP5, RP3-477O4.5, ABCC6P2, YBX3P1, SETP3, F2R, COL4A6, MIA, RP1-37E16.12, RP11-288C17.1, RBM46, CASP5, NPAS2, TLL1, SPINK5, TG, RP11-432B6.3, KIF26A, GLIS1, MTATP6P19,
SCRG1, TBX1, TM6SF1, IMPG2, RP11-290H9.2, HERC2P11, PRR15, CORIN, COL9A3, MDFI, KLF2P4, POGLUT2P1, GOLGA8K, SPON2, C19orf33, PRDM11, SMARCE1P6, AC108938.5, TAS2R10, DNM3, FOXD4L4, RP3-514P16.1, UGT2A1, AC007312.3, PCDH7,
MDGA2, CMTM8, RP11-578F21.10, ALOX5AP, DMD, DCAF8L2, HOXD1, MESTP4, CES1, SLC7A10, FOXO6, PLEKHA2, RP11-460E7.8, EXOC3L2, POLRMTP1, CHAT, JADE1, MIR1915HG, CLUHP4, IGF2BP3, RP11-101E3.5, CRIPTOP2, SLCO6A1, NCR3, LRRTM3,
TRIM9, IP6K3, CALCR, CDX1, CICP3, CCNI2, ANGPT1, MAGEC3, IGF2BP2, MTCO2P30, CALY, PNMT, MMRN1, BRINP3, ACER1, SH2D1A, CDKN1C, GPR25, RP11-106M7.4, NCOR2, BMS1P10, RASSF4, DCLRE1CP1, MRPL50P2, THBS4,
PGBD4P8, COL8A1, MMP23B, RP11-350D17.3, RP3-497J21.1, RP11-17M15.2, GRIN3B, RP11-190G13.4, PDGFRL, SRPX2, HS3ST4, CILP2, RP11-475C16.1, SEPTIN7P3, CBR4, RP11-250H24.6, PLPPR3, PURG, MKNK2, RP11-329A14.1, PRG4, TMEM63C, RPL7AP31, SH2D3C, ZFP42,
NPW, SEMA3E, DSC2, POU3F1, PRDX4, FBN2, CDH20, PI15, POGLUT2, ATP2B3, SP8, C2CD4C, AL034550.1, PLD3, PCDHGB6, SUMO2P6, MTARC2, CTD-2138O14.1, RAB1C, HACD2, TP53I11, RNF150, GPC5, IL25, PXYLP1,
CA8, RP11-326C3.4, CLEC3B, SLAIN1, RAB11FIP1, NEBL, CBY3, TACSTD2, TMEM39A, PCDHA11, SPEG, MYZAP, VWA5B2, BNIP3P4, GPR63, OR51E1, ISYNA1, GPAA1P2, TLE6, ZSWIM4, CTB-50E14.5, FABP4, TFEB, CCDC88C, SLC13A1,
BRSK2, CYP2C8, SLC18A3, RP11-220D10.1, RP11-339B21.8, POM121L8P, ADRA2A, BBS10, METTL24, C8orf89, ZSCAN1, LDOC1, MC4R, FTH1P15, SCX, PCDHA8, ACHE, HTRA1, PHB1P15, RASL10B, PRB4, IFITM5, ATP1B1, UGP2, TXNDC12

Transcription factor: SOX18 (SRY-box transcription factor 18)
